GO term: formin-nucleated actin cable organization
Species: Candida parapsilosis CDC317
Database: Gene Ontology annotations
Description: A process that results in the assembly, arrangement of constituent parts, or disassembly of a formin-nucleated actin cable.
Identifier: GO:0110009
Parent terms: is a actin filament bundle organization
Child terms with annotated genes: formin-nucleated actin cable assembly (1)
Aspect: biological process
Evidence codes: IEA electronic annotation

Genes annotated directly (1):
- SAC6 (fimbrin): acts upstream of or within, IEA

Further genes annotated to more specific terms (1):
MYO2
